Compound: ML162 Analog
Species: Homo sapiens
Database: Probes & Drugs

Targets (6):
- DNAB: biochemical pActivity 5.82
- HTT (huntingtin): biochemical pActivity 5.45
- MAPT (microtubule associated protein tau): biochemical pActivity 4.75
- RAD51 (RAD51 recombinase): biochemical pActivity 6.47
- RORC (RAR related orphan receptor C): biochemical pActivity 4.93
- TGR: biochemical pActivity 4.85
